Bone Marrow-L2-Basophil Eosinophil Mast Progenitor
Homo sapiens, Enrichr library Azimuth 2023

Set type: marker genes of a cell type
Resource: https://azimuth.hubmapconsortium.org/

Genes (9):
TPSB2, MS4A2, CPA3, PRG2, MS4A3, TPSAB1, IL33R, CLC, HPGDS
